autosomal recessive nonsyndromic deafness 18A
Rattus norvegicus, Rat Genome Database disease ontology annotations

An autosomal recessive nonsyndromic deafness that is characterized by prelingual onset with severe to profound, stable hearing loss and has material basis in mutation in the USH1C gene on chromosome 11p15.

Identifier: DOID:0110473
Synonyms: autosomal recessive deafness 18A; AUTOSOMAL RECESSIVE NONSYNDROMIC HEARING LOSS 18A; DFNB18A
Parent terms: is a autosomal recessive nonsyndromic deafness; is a Autosomal Recessive Nonsyndromic Deafness 18
Evidence codes: ISO sequence orthology; ISS sequence or structural similarity

Genes annotated directly (2):
- Ush1c (USH1 protein network component harmonin): ISO from OMIM; ISO from ClinVar PMID:10973247; ISO PMID:14519688; 1 more
- Ush1g (USH1 protein network component sans): ISO from ClinVar PMID:25741868
